GO term: [2Fe-2S] cluster assembly
Species: Sus scrofa
Database: Gene Ontology annotations
Description: The incorporation of two iron atoms and two sulfur atoms into an iron-sulfur cluster.
Identifier: GO:0044571
Synonyms: 2Fe-2S cluster assembly
Parent terms: is a iron-sulfur cluster assembly
Aspect: biological process
Evidence codes: IBA biological aspect of ancestor; IEA electronic annotation

Genes annotated directly (1):
- HSCB (HscB mitochondrial iron-sulfur cluster cochaperone): involved in, IEA; IBA

Genes annotated directly: involved in, IEA (8):
- FDX2 (ferredoxin 2)
- GLRX5 (glutaredoxin 5)
- NFS1 (NFS1 cysteine desulfurase)
- NDUFAB1 (NADH:ubiquinone oxidoreductase subunit AB1)
- FXN (frataxin)
- GLRX3 (glutaredoxin 3)
- LYRM4 (LYR motif containing 4)
- ISCU (iron-sulfur cluster assembly enzyme)
